microRNA set: HERPUD2
Species: Homo sapiens
Database: miEAA, miRTarBase mature

microRNAs (36):
- hsa-miR-1277-5p
- hsa-miR-1278
- hsa-miR-190a-3p
- hsa-miR-21-5p
- hsa-miR-3163
- hsa-miR-340-5p
- hsa-miR-3672
- hsa-miR-4251
- hsa-miR-4303
- hsa-miR-4329
- hsa-miR-4486
- hsa-miR-4649-5p
- hsa-miR-4660
- hsa-miR-4762-3p
- hsa-miR-4793-3p
- hsa-miR-508-5p
- hsa-miR-548av-5p
- hsa-miR-548az-5p
- hsa-miR-548k
- hsa-miR-548n
- hsa-miR-548t-5p
- hsa-miR-5586-3p
- hsa-miR-646
- hsa-miR-6512-3p
- hsa-miR-656-3p
- hsa-miR-661
- hsa-miR-6720-5p
- hsa-miR-6729-5p
- hsa-miR-6761-5p
- hsa-miR-6849-3p
- hsa-miR-6864-3p
- hsa-miR-766-3p
- hsa-miR-7703
- hsa-miR-8054
- hsa-miR-873-3p
- hsa-miR-939-3p
